MYOZ2 (Homo sapiens): relations recorded in curated interaction databases

MYOZ2 interacts with ACTN1 (IntAct/BioGRID/HPRD) [PMID 11842093, 25416956, 25910212, 32296183]; ACTN2 (IntAct/BioGRID/HPRD) [PMID 11842093, 25416956, 25910212, 31515488]; ACTN4 (IntAct/BioGRID/HPRD) [PMID 10688190, 16189514, 19447967, 25416956, 25910212, 26871637 and 1 more]; CRK (IntAct/BioGRID) [PMID 25814554]; DRICH1 (IntAct/BioGRID) [PMID 25416956]; EWSR1 (IntAct/BioGRID/HPRD) [PMID 16189514]; FGFR3 (IntAct) [PMID 32814053]; FLNC (BIND/BioGRID/HPRD) [PMID 11842093]; GRIN2C (IntAct) [PMID 32814053]; GSN (IntAct) [PMID 32814053]; HSPB2 (IntAct/BioGRID) [PMID 26465331]; LDB3 (BIND/HPRD) [PMID 11842093]; MBLAC1 (BioGRID) [PMID 32296183]; MKRN3 (IntAct/BioGRID) [PMID 32296183]; MYB (IntAct/BioGRID) [PMID 21988832]; PDLIM3 (IntAct/BioGRID) [PMID 23414517]; PPP3CA (BioGRID/HPRD) [PMID 11114196, 11842093]; PPP3CB (HPRD) [PMID 11114196]; RBPMS (IntAct/BioGRID) [PMID 25416956]; TCAP (IntAct/BioGRID) [PMID 11842093, 15582318]; WWOX (IntAct/BioGRID) [PMID 32296183]; ZDHHC17 (IntAct/BioGRID) [PMID 24705354].